TG(18:2(9Z,12Z)/22:5(4Z,7Z,10Z,13Z,16Z)/18:4(6Z,9Z,12Z,15Z))
Homo sapiens, Harmonizome dataset HMDB Metabolites of Enzymes

Link: http://www.hmdb.ca/metabolites/HMDB52735
Set type: metabolite
Association: protein-metabolite associations by manual literature curation
Measurement: association by literature curation

Genes (34):
- APOA1 (apolipoprotein A1)
- APOA4 (apolipoprotein A4)
- APOA5 (apolipoprotein A5)
- APOB (apolipoprotein B)
- APOC3 (apolipoprotein C3)
- APOE (apolipoprotein E)
- CD36 (CD36 molecule (CD36 blood group))
- CEL (carboxyl ester lipase)
- CES1 (carboxylesterase 1)
- CETP (cholesteryl ester transfer protein)
- CPT1A (carnitine palmitoyltransferase 1A)
- CPT1B (carnitine palmitoyltransferase 1B)
- CPT2 (carnitine palmitoyltransferase 2)
- DGAT1 (diacylglycerol O-acyltransferase 1)
- DGAT2 (diacylglycerol O-acyltransferase 2)
- LIPA (lipase A, lysosomal acid type)
- LIPC (lipase C, hepatic type)
- LIPE (lipase E, hormone sensitive type)
- LIPF (lipase F, gastric type)
- LIPG (lipase G, endothelial type)
- LPL (lipoprotein lipase)
- MGLL (monoglyceride lipase)
- MOGAT1 (monoacylglycerol O-acyltransferase 1)
- MOGAT2 (monoacylglycerol O-acyltransferase 2)
- MOGAT3 (monoacylglycerol O-acyltransferase 3)
- MTTP (microsomal triglyceride transfer protein)
- P4HB (prolyl 4-hydroxylase subunit beta)
- PLB1 (phospholipase B1)
- PNLIP (pancreatic lipase)
- PNLIPRP1 (pancreatic lipase related protein 1)
- PNLIPRP2 (pancreatic lipase related protein 2 (gene/pseudogene))
- PNPLA3 (patatin like domain 3, 1-acylglycerol-3-phosphate O-acyltransferase)
- PNPLA4 (patatin like domain 4, phospholipase and triacylglycerol lipase)
- SLC27A1 (solute carrier family 27 member 1)
